Organism: Canis lupus familiaris
Source: Gene Ontology annotations
Aspect: biological process
Evidence codes: ISS sequence or structural similarity

Genes annotated directly (2):
- PPP1CA (protein phosphatase 1 catalytic subunit alpha): involved in, ISS
- PTEN (phosphatase and tensin homolog): involved in, ISS

GO term: protein dephosphorylation
The process of removing one or more phosphoric residues from a protein.
Identifier: GO:0006470
Synonyms: protein amino acid dephosphorylation
Parent terms: is a dephosphorylation; is a protein modification process
